Cytotoxic T cell, Vagina, Vulvar squamous cell carcinoma
Homo sapiens, CellMarker 2.0

Cell Ontology: CL:0000910
Papers: High numbers of activated helper T cells are associated with better clinical outcome in early stage vulvar cancer, irrespective of HPV or p53 status. Journal for immunotherapy of cancer 2019 (PMID 31481117)
Tissue: Vagina
Condition: Vulvar squamous cell carcinoma

Marker genes (2):
- CD3: experiment (PMID 31481117)
- CD8A (CD8 subunit alpha): reported as CD8; experiment (PMID 31481117)
